# 24-hydroxycholesterol

Organism: Homo sapiens
Source: Harmonizome dataset CTD Gene-Chemical Interactions
Set type: chemical
Association: gene-chemical associations by manual literature curation
Measurement: association by literature curation

A 24-hydroxy steroid that has formula C27H46O2. (Chemical Entities of Biological Interest Ontology, CHEBI_50515)

Genes (12):
TH, ABCA1, ESR2, CYP27A1, CYP39A1, HMGCR, APP, ABCG1, CYP7A1, CYP46A1, NR1H3, ESR1

Link: http://ctdbase.org/detail.go?type=chem&acc=C044563
